Disease: lissencephaly 6
Species: Mus musculus
Database: Alliance of Genome Resources disease annotations
Description: A microlissencephaly characterized by severe microcephaly, developmental delay, lissencephaly, pachygyria, and hypoplasia of the corpus callosum that has material basis in homozygous or compound heterozygous mutation in the KATNB1 gene on chromosome 16q21.
Identifier: DOID:0112236
Synonyms: KATNB1-RELATED CONDITION; LIS6; lissencephaly 6 with microcephaly
Parent terms: is a autosomal recessive disease; is a microlissencephaly; is a microcephaly
Evidence codes: IEA electronic annotation

Associated genes (1):
- Katnb1 (katanin p80 (WD40-containing) subunit B 1): implicated via orthology, IEA based on KATNB1 (Hsa)
